Cell type: Macrophage, Blood, Leukemia
Species: Mus musculus
Database: CellMarker 2.0
Cell Ontology: CL:0000235
Papers: Gata2-L359V impairs primitive and definitive hematopoiesis and blocks cell differentiation in murine chronic myelogenous leukemia model. Cell death & disease 2021 (PMID 34078881)
Tissue: Blood
Condition: Leukemia

Marker genes (2):
- Cd14 (CD14 antigen): experiment (PMID 34078881)
- Itgam (integrin alpha M): experiment (PMID 34078881)
